Horsepox virus HSPV022 (ankyrin-like protein; Provisional)
Homo sapiens, Enrichr library Virus-Host PPI P-HIPSTer 2020

Set type: human proteins that interact, or are predicted to interact, with a virus or viral protein
Resource: http://phipster.org/

Genes (282):
TRPV5, YWHAQ, ASB9, POTEM, SOWAHD, ERBB2, EHMT2, KANK1, CCDC144A, ANKRD30BL, PSMD10, ZDHHC17, ASB8, PPP1R27, YWHAG, ANKLE1, ACBD6, ANKRD34C, ANKRD13A, ANKRD20A1, ANKK1, ANKRD28, MIF, ERBB4, POTED,
POTEA, ANKRD12, TANC1, NFKB1, NUDT12, CLIP4, ANKRD49, IBTK, A8MYG8, ANKMY2, ACAP3, RFXANK, ASB12, AGAP11, ANKRD7, ASB7, CASKIN1, ANKHD1, AGAP5, ANKDD1A, ANKRD61, CASKIN2, TRPV6, KANK3, ANKRD18A,
PPP1R12C, FEM1C, PIK3AP1, FEM1B, ANKRD9, CASP3, CDKN2A, AGAP4, FEM1A, RNASEL, ANKRD11, ANKRD18B, ANKRD50, POTEG, TONSL, ANKRD1, CLPB, YWHAZ, SFN, MPHOSPH8, CAMTA2, CASP8, TUBB8, ANKRD22, CASP14,
CAMTA1, ANKRD66, TUBB2B, ANK3, NFKB2, ANKAR, KRIT1, TRPC1, OSTF1, ANKRD62, ANKRD29, ANKS6, YWHAH, HACE1, GABPB1, ANKRD30B, FANK1, ASAP3, CASP2, CDKN2C, ERBB3, UACA, POTEB, EHMT1, ANKDD1B,
ANKS3, Q5SRD3, POTEH, AGAP6, AGAP2, GLS, ANKRD35, ANKRD36C, TEX14, BCORL1, ESPN, NFATC3, ASB6, A8MQB9, ANKMY1, ANKEF1, PPP1R12B, ASB14, ASB11, TUBB2A, POTEI, RBPJ, ANKRA2, CDKN2D, NFKBIL1,
TNKS2, ANKRD27, TNKS, GABPB2, MIB2, KIDINS220, BCOR, NFKBIA, NFATC2, ZDHHC13, ANKRD6, ANKRD46, ANKRD33B, LIMS2, ASB3, AGAP1, SHANK1, ASB2, CDK13, MIB1, TANC2, SNCAIP, MYO16, YWHAE, ANKRD20A4P,
ACAP2, SOWAHC, NFKBIB, ANKRD23, TP53BP2, ANKRD40, ASB16, POTEJ, PPP1R12A, ABTB1, ANKRD39, ASB18, ANKS1B, ASB1, LRRK2, YWHAB, NOTCH1, ANKRD24, RIPK4, RAI14, SLF1, TRPA1, CASP9, MTPN, ANKRD33,
PPP1R16B, CASP4, GIT2, DAPK1, ANKIB1, ANKRD42, AGAP7P, TRPC5, ANKRD60, ANKRD10, ACAP1, ESPNL, TRANK1, NOTCH4, ANKRD65, DGKZ, ABTB2, ANKRD13C, TRPC6, RPS3, ASB15, KANK2, OSBPL1A, EGFR, ASAP1,
ANKRD34B, ANKRD26P1, ANKRD34A, BANK1, CDK2, ANKRD63, NFKBIZ, PPP1R13B, ANKRD36B, ANK1, ANKRD36, CASP7, ANKRD20A2P, ANKRD52, NFKBIE, ANKRD2, PPP1R16A, ASB5, ASB10, CDK6, ANKRD20A3P, ANKS4B, BCL3, Q5T2P9, GPANK1,
MAPK3, ILK, PPP1R13L, BARD1, POTEC, ANKRD26, USH1G, ASZ1, ANKRD37, PLA2G6, AGAP3, POTEE, POTEB2, NFKBID, CLIP3, ANKRD16, KANK4, MAPK1, ANKZF1, ABTB3, TNNI3K, NOTCH2, ANKRD19P, CDKN2B, ANKRD30A,
TUBB6, ANKRD31, DGKI, INVS, DZANK1, ANKS1A, PRICKLE1, ANKRD53, ANKRD13B, PLK1, POTEF, ANKRD54, CASP5, CTTNBP2, ANKFY1, CASP10, ANKLE2, PRICKLE2, SHANK3, REL, ASB13, ASB4, ANKRD55, ANKRD20A5P, ASPG,
ANKRD44, HECTD1, ANKRD17, ANKRD20A8P, ANK2, CASP1, NOTCH3
